ntera2
Homo sapiens, Harmonizome dataset GeneRIF Biological Term Annotations

A human embryonal carcinoma (EC) stem cell line used as a model system for the study of neuronal differentiation (Experimental Factor Ontology, EFO_0002959)

Set type: biological term
Association: gene-biological term associations from literature-supported statements describing functions of genes
Measurement: association by literature curation

Genes (8):
DRD3, ITGA5, DRD2, VEGFD, DRD4, CXCL12, ITGB1, ATR
